GO term: response to abscisic acid
Species: Arabidopsis thaliana
Database: Gene Ontology annotations
Description: Any process that results in a change in state or activity of a cell or an organism (in terms of movement, secretion, enzyme production, gene expression, etc.) as a result of an abscisic acid stimulus.
Identifier: GO:0009737
Synonyms: response to abscisic acid stimulus
Parent terms: is a response to hormone; is a response to lipid; is a response to alcohol
Child terms with annotated genes: cellular response to abscisic acid stimulus (162); maintenance of seed dormancy by absisic acid (1)
Aspect: biological process
Evidence codes: IBA biological aspect of ancestor; IDA direct assay; IEA electronic annotation; IEP expression pattern; IGI genetic interaction; IMP mutant phenotype; NAS non-traceable author statement; TAS traceable author statement

Genes annotated directly (438):
- TAP46 (2A phosphatase associated protein of 46 kD): involved in, IDA PMID:24357600
- KEG: acts upstream of or within, IMP PMID:20682837
- FIB: acts upstream of or within, IEP PMID:16571665
- ICME-LIKE2: involved in, IMP PMID:20868530
- ATE1: acts upstream of or within, IGI with ATE2 PMID:19255443
- HAT22: acts upstream of or within, IEP PMID:27697148
- HYL1: acts upstream of or within, IMP PMID:11148283
- CIPK3: acts upstream of or within, IEP PMID:12566581
- AT1G05510: acts upstream of or within, IEP PMID:18768909
- MAP18 (microtubule-associated protein 18): acts upstream of or within, IEP PMID:20061304
- AT5G51110: acts upstream of or within, IMP PMID:25616872
- AT5G38820: involved in, IEP PMID:35377091
- AT4G20350: involved in, IMP PMID:32933187
- HVA22D: acts upstream of or within, IEP PMID:12081371
- HK2: acts upstream of or within, IEP PMID:18077346
- NAC101: acts upstream of or within, IEP PMID:16103214
- AHG1: acts upstream of or within, IMP PMID:17461784
- AT2G38610: involved in, IEP PMID:35008936
- EARLI1: acts upstream of or within, IMP PMID:21556912
- AT1G55525: involved in, IEP PMID:41885540
- LTI30: acts upstream of or within, IEP PMID:11292073 | involved in, IBA; IEA
- REF6: involved in, IEP PMID:33037128
- BET9: acts upstream of or within, IGI with BT2 PMID:29363002 | involved in, IEA
- TTL1: involved in, IEP PMID:16998088
- AT5G63460: involved in, IMP PMID:31102784
- AT5G08560: acts upstream of or within, IMP PMID:26706055
- LOS2 (Enolase): acts upstream of or within, IEP PMID:18768909
- ABI3: acts upstream of or within, IMP PMID:8055176 | involved in, IBA
- PP2CG1: acts upstream of or within, IEP PMID:22627139
- GLR1.1: involved in, IMP PMID:15564521
- EXT4: acts upstream of or within, IEP PMID:10333585
- AT4G33980: involved in, IEP PMID:17304219
- SHOT1: involved in, IEP PMID:38069246
- PLP4: acts upstream of or within, IDA PMID:20053799 | involved in, IBA
- AT1G79220: involved in, IEP PMID:38069246
- PIL5: involved in, IEP PMID:23708772
- MBF1C: acts upstream of or within, IEP PMID:14988493
- CLF: acts upstream of or within, IGI with SWN PMID:30307069
- TIC: acts upstream of or within, IMP PMID:23869666
- RSH2: acts upstream of or within, IEP PMID:18535838
- MYB74: acts upstream of or within, IEP PMID:16258012 | involved in, IEP PMID:35812959
- SKOR: acts upstream of or within, IEP PMID:9741629 | involved in, IEA
- ERF7: acts upstream of or within, IMP PMID:15994908
- AT1G19830: involved in, IEP PMID:29258424; IBA
- EPC1: involved in, IMP PMID:17426055
- AT1G65690: acts upstream of or within, IEP PMID:26849212; IMP PMID:26849212; IEP PMID:27110948 | involved in, IBA
- AT5G37740 (Calcium-dependent lipid-binding (CaLB domain) family protein): involved in, IDA PMID:38597817
- PHS1: acts upstream of or within, IMP PMID:16889651 | involved in, IEA
- CRU2: acts upstream of or within, IEP PMID:18768909
- EDL3: acts upstream of or within, IMP PMID:21831845
- CRA1: acts upstream of or within, IEP PMID:18768909
- DI21: involved in, IDA PMID:7823904
- Rap2.6L: acts upstream of or within, IEP PMID:21069430 | involved in, IBA
- WSD1: involved in, IEP PMID:30729606
- ABCG40: involved in, IEP PMID:20133880; IEP PMID:26820136
- AT1G12130: acts upstream of or within, IEP PMID:27621741
- RCI2A: acts upstream of or within, TAS PMID:15860016
- AIP2: acts upstream of or within, IEP PMID:15998807
- AT2G26190: acts upstream of or within, IMP PMID:29951071
- RD20: acts upstream of or within, IEP PMID:10965948; IEP PMID:16258012; IEP PMID:19467604
- AT5G08450: acts upstream of or within, IMP PMID:24058159
- DWA3: acts upstream of or within, IMP PMID:21421380
- AT5G49600: involved in, IEP PMID:34202673
- PLDALPHA3 (phospholipase D alpha 3): acts upstream of or within, IMP PMID:18364466
- CRL1: acts upstream of or within, IEP PMID:11166433
- OZS1: acts upstream of or within, IMP PMID:18305484
- VAMP711: acts upstream of or within, IMP PMID:20423938
- AT5G19730: involved in, IEP PMID:35265095
- FLP: involved in, IMP PMID:21105921; IEA
- CIPK20: acts upstream of or within, IMP PMID:12198122
- CLO4: acts upstream of or within, IMP PMID:21471120
- ERD14: acts upstream of or within, IEP PMID:11292073 | involved in, IBA; IEA
- AT3G43670: involved in, IEP PMID:31862580; IEA
- DOG1: involved in, IDA PMID:40287965
- CYP709B3: involved in, IMP PMID:24164720
- CRCK1: involved in, IEP PMID:15292241
- ZF2: acts upstream of or within, IEP PMID:10806347 | involved in, IMP PMID:20619483
- AT1G09190: involved in, IEP PMID:38069246
- MYBR1: acts upstream of or within, IMP PMID:18162593
- AT5G47390 (myb-like transcription factor family protein): involved in, IMP PMID:25920996
- AT3G46930: acts upstream of or within, IMP PMID:26222830
- RPK1: involved in, IEP PMID:15772289; IEP PMID:9112773
- ROC3: involved in, IEP PMID:34113366
- ATCES1 (Alkaline phytoceramidase (aPHC)): involved in, IMP PMID:25619405
- MKK3 (mitogen-activated protein kinase kinase 3): involved in, IMP PMID:25720833
- AT1G62660: involved in, IEP PMID:19901034
- PCC1: involved in, IMP PMID:23833195
- AT2G26440 (Plant invertase/pectin methylesterase inhibitor superfamily): involved in, IEP PMID:39786611
- AT5G18130: involved in, IEP PMID:41977687
- AT1G22250: involved in, IEP PMID:36012319
- AT5G46220: acts upstream of or within, IMP PMID:25591940 | involved in, IBA
- BAT1: involved in, IEP PMID:23204503
- FBH3: involved in, IDA PMID:27227462
- AT1G11700: acts upstream of or within, IEP PMID:20238146
- FBS1: acts upstream of or within, IEP PMID:22325883
- MYB32: acts upstream of or within, IMP PMID:34315599
- AT3G02860: acts upstream of or within, IMP PMID:26583028 | involved in, IEP PMID:26583028
- FRD3: involved in, IEP PMID:24111973
- AMY1: acts upstream of or within, IEP PMID:17324226
- TSPO: acts upstream of or within, IEP PMID:19548979
- LEA: involved in, IBA; IEA
- CPK23: acts upstream of or within, IMP PMID:19302418; NAS PMID:9537523
- ELO1: involved in, IMP PMID:17565971
- MAPKKK18: involved in, IDA PMID:25680457; IEP PMID:25720833; IEP PMID:26443375
- ASG1: acts upstream of or within, IEP PMID:22854180
- BRX: acts upstream of or within, IMP PMID:19201913
- ABF2: acts upstream of or within, IEP PMID:16284313; IEP PMID:16463099 | involved in, IEA
- AT3G56200: involved in, IEP PMID:35377091
- AT5G11090: involved in, IEP PMID:39489485
- ABCG11: involved in, IDA PMID:17951461
- AT1G31710: involved in, IEP PMID:31862580; IEA
- ICK1: acts upstream of or within, IEP PMID:9753775
- AT4G13530: involved in, IEP PMID:41977687
- 5PTASE13: acts upstream of or within, IEP PMID:15574849; IMP PMID:18931139
- CIP1: involved in, IEP PMID:27372427
- MAPKKK17: involved in, IEP PMID:25720833
- AT2G32150: acts upstream of or within, IMP PMID:34871999
- SR45: involved in, IMP PMID:36419364
- SKIP: acts upstream of or within, IEP PMID:19765229
- iPGAM2: involved in, IGI with UniProtKB:Q9M9K1 PMID:21813794
- COR15B: involved in, IEP PMID:21673078
- RGS1: acts upstream of or within, IMP PMID:16714312
- ERD6: acts upstream of or within, IEP PMID:19901034
- MSS1: acts upstream of or within, IEP PMID:22041897
- AT3G28580: acts upstream of or within, IEP PMID:16258012
- MYB78: acts upstream of or within, IEP PMID:16258012
- AT5G45630: acts upstream of or within, IEP PMID:20238146
- AIRP1: acts upstream of or within, IMP PMID:20884812
- TIN1: involved in, IEP PMID:41052900
- TCH2: acts upstream of or within, IEP PMID:16113225; IMP PMID:16113225
- KIN2: acts upstream of or within, IEP PMID:7647294
- SDIR1: acts upstream of or within, IEP PMID:17573536
- AT1G53903: involved in, IEP PMID:26442059
- ABR1: acts upstream of or within, IEP PMID:16227468 | involved in, IEP PMID:26961720; IBA
- ANNAT1: acts upstream of or within, IEP PMID:15161963; IMP PMID:15161963
- ZF14: involved in, IEP PMID:22150160
- PAD3: acts upstream of or within, IEP PMID:16258012
- GASA1: acts upstream of or within, IDA PMID:10849358
- AT3G49190: involved in, IEP PMID:30729606
- ARF2: acts upstream of or within, IMP PMID:21779177
- ERA1: acts upstream of or within, IMP PMID:8703061
- AT2G43230: acts upstream of or within, IMP PMID:30967269
- AT1G68670: acts upstream of or within, IMP PMID:22312006
- NDL3: acts upstream of or within, IDA PMID:31554237
- AT1G74120: involved in, IEP PMID:38069246
- MYB52: involved in, IEP PMID:21399993; IMP PMID:21399993
- FOLK: acts upstream of or within, IMP PMID:21395888 | involved in, IBA
- PARP1 (poly(ADP-ribose) polymerase 2): acts upstream of or within, IEP PMID:17823244
- FBP: acts upstream of or within, IMP PMID:21253566
- AT3G27550: involved in, IMP PMID:31359042
- CAT1: acts upstream of or within, IEP PMID:18248592
- SNL3: acts upstream of or within, IMP PMID:15994908
- MYB112 (myb domain protein 112): acts upstream of or within, IEP PMID:16258012
- RDUF1: acts upstream of or within, IMP PMID:22405823 | involved in, IBA
- UNE12: involved in, IEP PMID:34904673
- DRS1: acts upstream of or within, IMP PMID:20118918
- AIRP2: acts upstream of or within, IMP PMID:28626006
- AHG2: acts upstream of or within, IMP PMID:16359390
- COR47: acts upstream of or within, IMP PMID:10205894 | involved in, IBA; IEA
- AT4G24130: involved in, IEP PMID:34202673
- KT2/3: acts upstream of or within, IEP PMID:10852932
- ELP2: involved in, IMP PMID:19500300
- HB5: acts upstream of or within, IDA PMID:12678559; IMP PMID:12678559
- P5CS2 (delta 1-pyrroline-5-carboxylate synthase 2): acts upstream of or within, IEP PMID:9351242 | involved in, IEA
- 5PTASE11: acts upstream of or within, IEP PMID:15181205
- ARP1: acts upstream of or within, IEP PMID:23040517
- LEW3: acts upstream of or within, IMP PMID:19732381
- MIF1: acts upstream of or within, IMP PMID:16412086
- LTI78: acts upstream of or within, IEP PMID:16463099; IEP PMID:8479424 | involved in, IEP PMID:12694590; IEP PMID:16766676; IEP PMID:9880362; IEA
- PGN: acts upstream of or within, IMP PMID:21653783
- HB33 (homeobox protein 33): acts upstream of or within, IMP PMID:21779177
- AT1G50280: acts upstream of or within, IMP PMID:29560577
- RAS1: involved in, IEP PMID:20212128
- TIF3H1: involved in, IMP PMID:15548739
- AT5G24240: acts upstream of or within, IMP PMID:25879253
- AT5G56140: involved in, IEP PMID:35008936
- ESL1: acts upstream of or within, IEP PMID:19901034
- IBR5 (indole-3-butyric acid response 5): acts upstream of or within, IMP PMID:14630970
- GRP23: acts upstream of or within, IEP PMID:18657431
- RDUF2 (zinc finger (C3HC4-type RING finger) family protein): acts upstream of or within, IMP PMID:22405823 | involved in, IBA
- CORI3: acts upstream of or within, IEP PMID:9648747
- SYP121: acts upstream of or within, IEP PMID:9915701
- EM1: acts upstream of or within, TAS PMID:8492809 | involved in, IBA
- AT5G48310 (portal protein): acts upstream of or within, IMP PMID:29125669
- AT2G37320: involved in, IEP PMID:38069246
- AT4G11690: acts upstream of or within, IMP PMID:25522358
- ADAP: acts upstream of or within, IMP PMID:19390821
- AT2G03380: acts upstream of or within, IMP PMID:27994613
- CVP2: acts upstream of or within, IMP PMID:15100402
- MYC2 (Basic helix-loop-helix (bHLH) DNA-binding family protein): acts upstream of or within, IEP PMID:9368419
- AT5G24970: involved in, IEP PMID:41152436
- ABF3: acts upstream of or within, IEP PMID:16258012; IEP PMID:16463099 | involved in, IEA
- HVA22B: acts upstream of or within, IEP PMID:12081371
- CNI1: acts upstream of or within, IEP PMID:16258012 | involved in, IEP PMID:19702666
- AT2G32020: acts upstream of or within, IEP PMID:16258012
- SAP18: acts upstream of or within, IEP PMID:16429262
- SR1: involved in, IEP PMID:25058458
- AT4G29100: acts upstream of or within, IMP PMID:28369972
- DREB2C: acts upstream of or within, IMP PMID:20395451
- ACBP1: acts upstream of or within, IEP PMID:23448237
- SAG21: involved in, IEP PMID:17092320; IEP PMID:9617813
- HSI2: acts upstream of or within, TAS PMID:15894743
- LOG2: involved in, IMP PMID:23696092
- PLDALPHA1: acts upstream of or within, IMP PMID:22275366
- AT1G53885: involved in, IEP PMID:26442059
- ALDH10A9: acts upstream of or within, IEP PMID:21053011
- AT2G47050: acts upstream of or within, IMP PMID:32816352
- ABF4: acts upstream of or within, IEP PMID:16463099 | involved in, IEA
- GAMMA CAL1: acts upstream of or within, IGI with GAMMA CAL1 PMID:21695426 | involved in, IEA
- AT4G35987: involved in, IEP PMID:24285794
- NIC1: acts upstream of or within, IMP PMID:17335512
- AT3G05700: acts upstream of or within, IMP PMID:25218132
- LOS4: acts upstream of or within, IMP PMID:15598798
- PIL2: involved in, IEP PMID:23708772
- P5CS1: acts upstream of or within, IEP PMID:7773306 | involved in, IEA
- CRK18: acts upstream of or within, IEP PMID:16258012
- AT2G40530: involved in, IEP PMID:24179095
- GHR1: involved in, IMP PMID:22730405; IMP PMID:30361234
- GORK: acts upstream of or within, IEP PMID:14596925 | involved in, IEA
- AT3G59370: acts upstream of negative effect, IEP PMID:17145720
- HD2C: acts upstream of or within, IEP PMID:16553900
- AT2G17975: acts upstream of or within, IMP PMID:28174577
- RD26: acts upstream of or within, IMP PMID:15341629
- AT3G15040: acts upstream of or within, IEP PMID:20238146 | involved in, IBA
- ABCG12: involved in, IDA PMID:17951461
- HVA22E (HVA22 homologue E): acts upstream of or within, IEP PMID:12081371
- BET10: acts upstream of or within, IGI with BT2 PMID:29363002 | involved in, IEA
- AT3G57540: involved in, IEP PMID:25289013
- AT4G32910: acts upstream of or within, IMP PMID:29232718
- PIF3: involved in, IEP PMID:23708772
- RAP2.6: acts upstream of or within, IEP PMID:20193749; IEP PMID:21069430 | involved in, IBA
- AT1G75580 (SAUR-like auxin-responsive protein family): involved in, IEP PMID:29258424; IBA
- PRT6: acts upstream of or within, IMP PMID:19255443
- AT5G51300: involved in, IMP PMID:24580679
- GBF3: acts upstream of or within, IEP PMID:8672884
- HVA22C: acts upstream of or within, IEP PMID:12081371
- PPR40 (pentatricopeptide (PPR) domain protein 40): acts upstream of or within, IMP PMID:18305213
- DOR: acts upstream of or within, IMP PMID:18835996
- ELF3: acts upstream of or within, IEP PMID:10571046
- SWN: acts upstream of or within, IGI with CLF PMID:30307069
- DRT111: involved in, IEP PMID:32123040; IMP PMID:32123040
- ADH1: involved in, IEP PMID:11987307; IEP PMID:18441225; IEP PMID:8787023; IEP PMID:9611167
- WRKY66: involved in, IEP PMID:36834483
- SAUR9: involved in, IEP PMID:29258424; IBA
- SPHK1: acts upstream of or within, IMP PMID:18557834; IMP PMID:22275366
- ERD10: acts upstream of or within, IEP PMID:11292073 | involved in, IBA; IEA
- JMJD5: acts upstream of or within, IMP PMID:30859592; IMP PMID:33324437 | involved in, IEP PMID:30859592; IMP PMID:30983495
- AT2G36690: acts upstream of or within, IDA PMID:30992454
- ACL: involved in, IEP PMID:30055263
- ATE2: acts upstream of or within, IGI with ATE1 PMID:19255443
- MPK6: acts upstream of or within, IEP PMID:18248592
- AT2G37220: acts upstream of or within, IEP PMID:18768909
- GRP5: acts upstream of or within, IEP PMID:18657431 | involved in, IEP PMID:2152168
- ABI2: acts upstream of or within, IMP PMID:11208021
- KEA2: acts upstream of or within positive effect, IMP PMID:35193734 | involved in, IEA
- MYB41: involved in, IDA PMID:38634447
- CIPK1: acts upstream of or within, IMP PMID:17092313
- GRP-3: acts upstream of or within, IEP PMID:2152168
- AT3G03870: involved in, IEP PMID:41977687
- LARP1c: involved in, IMP PMID:22965746
- POB1: acts upstream of or within, IMP PMID:26667153
- SPP1: acts upstream of or within, IMP PMID:18557834
- LTP4: acts upstream of or within, IEP PMID:10940464
- AT3G57480: acts upstream of or within, IMP PMID:29194659
- ABO5: acts upstream of or within, IMP PMID:20561255
- AT3G49210: involved in, IEP PMID:30729606
- MYB102: involved in, IEP PMID:35812959
- AT1G31690: involved in, IEP PMID:31862580; IEA
- COR413-PM1: acts upstream of or within, IEP PMID:12746512
- AT1G27540: involved in, IDA PMID:35820550
- SAD1: acts upstream of or within, IMP PMID:11740939
- SNRK2.2: acts upstream of or within, IDA PMID:15292193; IDA PMID:17307925 | involved in, IEA
- LTP3: acts upstream of or within, IEP PMID:10940464
- GolS1: involved in, IEP PMID:11846875
- AT1G63840: acts upstream of or within, IEP PMID:16258012
- STY46 (ACT-like protein tyrosine kinase family protein): acts upstream of or within, IEP PMID:31906450
- TAG1: acts upstream of or within, IMP PMID:12114588
- AT5G41330: involved in, IDA PMID:39194499
- FBW2: acts upstream of or within, IMP PMID:20624295
- COR413IM1: acts upstream of or within, IEP PMID:12746512
- GRP2: involved in, IEP PMID:2152168
- GolS2: involved in, IEP PMID:11846875
- PLC1: acts upstream of or within, IMP PMID:11340187
- AT1G09310: involved in, IEP PMID:34202673
- ACR8 (ACT domain repeat 8): acts upstream of or within, IEP PMID:12481063
- AT5G12420: involved in, IEP PMID:30729606
- LECRKA4.1: acts upstream of or within, IEP PMID:16258012
- ASPG1: acts upstream of or within, IMP PMID:22268147
- ABI5: acts upstream of or within, IEP PMID:11287670; IMP PMID:11287670; IEP PMID:18941053 | involved in, IEA
- CPL5: acts upstream of or within, IMP PMID:21231936
- CHL: involved in, IEP PMID:19674405
- PP2CA: acts upstream of or within, IEP PMID:16361522; IMP PMID:19458118
- AT5G39520: acts upstream of or within, IMP PMID:31773253
- HY5 (Basic-leucine zipper (bZIP) transcription factor family protein): acts upstream of or within, IMP PMID:18332440
- AT1G70790: involved in, IEP PMID:31102784; IMP PMID:31102784
- HA1 (H[+]-ATPase 1): acts upstream of or within, IMP PMID:12047634
- ARL1 (ARG1-like 1): acts upstream of or within, IMP PMID:22312006 | involved in, IBA
- PRN: acts upstream of or within, IMP PMID:12837948
- MPK4: acts upstream of or within, IEP PMID:18248592
- DOX1: involved in, IMP PMID:22199234
- MIRO2: acts upstream of or within, IMP PMID:16832621
- AT1G04560: involved in, IEP PMID:40395368
- AT3G23700: acts upstream of or within, IMP PMID:26513458
- ABH1: acts upstream of or within, IMP PMID:11525733
- MPK11: acts upstream of or within, IEP PMID:16258012
- HAI1 (PP2C protein (Clade A protein phosphatases type 2C)): acts upstream of or within, IEP PMID:16258012
- UGT71B6: acts upstream of or within, IEP PMID:16623908
- iPGAM1: involved in, IGI with UniProtKB:Q9M9K1 PMID:21813794
- IP5PII: acts upstream of or within, IMP PMID:11340187
- AT5G65300: involved in, IEP PMID:33281837; IMP PMID:33281837
- AT2G41870: involved in, IEP PMID:25289013
- RCAR3: acts upstream of or within, IDA PMID:19769575
- AT2G24240: involved in, IDA PMID:39194499
- MYB88: involved in, IMP PMID:21105921; IEA
- AT1G72240: involved in, IEP PMID:33281837
- LTI65: acts upstream of or within, IEP PMID:16463099; IEP PMID:8448363 | involved in, IEA
- COR15A: involved in, IEP PMID:21673078; IEP PMID:8193295; IEP PMID:9668134
- ALDH3I1: acts upstream of or within, IEP PMID:11849595 | involved in, IEA
- CAM9: acts upstream of or within, IMP PMID:18643966
- WRKY8: acts upstream of or within, IEP PMID:20367464
- KEA1: acts upstream of or within positive effect, IMP PMID:35193734 | involved in, IEA
- BDG1: involved in, IEP PMID:21610183
- AT1G35210: involved in, IEP PMID:33281837
- TMAC2: acts upstream of or within, IEP PMID:17195036 | involved in, IBA
- AT3G58450: acts upstream of or within, IDA PMID:29779109
- GEA6: acts upstream of or within, TAS PMID:8492809 | involved in, IBA
- AT2G16580: involved in, IEP PMID:29258424; IBA
- ALDH7B4: acts upstream of or within, IEP PMID:15830124
- HFR1: involved in, IEP PMID:23708772
- PGGT-I: acts upstream of or within, IMP PMID:16183844
- rbcL: acts upstream of or within, IEP PMID:18768909
- OCP3: acts upstream of or within, IEP PMID:19175769
- GTG2: acts upstream of or within, IGI with GTG1 PMID:19135895
- AT5G02240 (NAD(P)-binding Rossmann-fold superfamily protein): acts upstream of or within, IEP PMID:18768909
- MAPKKK20: acts upstream of or within, IMP PMID:27913741
- TMM: acts upstream of or within, IMP PMID:18434605
- AT3G01560 (proline-rich receptor-like kinase, putative (DUF1421)): involved in, IEP PMID:38324104
- AT1G78170: involved in, IEP PMID:36012319
- AT5G46230: involved in, IEP PMID:34202673
- KOB1: acts upstream of or within, IMP PMID:14742875 | involved in, IEA
- AT2G28400: acts upstream of or within, IEP PMID:20238146
- ACO3: acts upstream of or within, IEP PMID:18768909
- MYB2 (myb domain protein 2): acts upstream of or within, IMP PMID:12509522; IEP PMID:16258012
- FER2: acts upstream of or within, IEP PMID:11672431
- AT4G10080: involved in, IEP PMID:41977687
- ARIA: acts upstream of or within, IEP PMID:15516505; IMP PMID:15516505 | involved in, IBA
- AT2G23110: involved in, IEP PMID:40474454
- FBA2: acts upstream of or within, IEP PMID:18768909
- AT4G17260: acts upstream of or within, IEP PMID:16258012
- MDA1 (Mitochondrial transcription termination factor family protein): acts upstream of or within, IMP PMID:22905186
- VND7: acts upstream of or within, IEP PMID:16103214
- AT1G60900: acts upstream of or within, IDA PMID:30790290
- AT5G14920: acts upstream of or within, IMP PMID:23378382
- AT1G63490 (transcription factor jumonji (jmjC) domain-containing protein): involved in, IEP PMID:31038749
- E12A11: acts upstream of or within, IMP PMID:20551347 | involved in, IBA
- COR27: involved in, IEP PMID:17304219
- TGG1 (thioglucoside glucohydrolase 1): involved in, IMP PMID:19433491
- ERF4: acts upstream of or within, IMP PMID:16021341
- AT4G38860: involved in, IEP PMID:29258424; IBA
- ChiC: acts upstream of or within, IEP PMID:21390509
- ARCK1: acts upstream of or within, IEP PMID:22225700
- AFP2: acts upstream of or within, IMP PMID:18484180 | involved in, IBA
- LYK3: acts upstream of or within, IMP PMID:24639336
- SLG1 (Tetratricopeptide repeat (TPR)-like superfamily protein): acts upstream of or within, IMP PMID:22248025
- PMZ: acts upstream of or within, IEP PMID:16258012
- TBP1: involved in, IEP PMID:41885540
- GAMMA CAL2: acts upstream of or within, IGI with GAMMA CAL1 PMID:21695426 | involved in, IEA
- CHIP: acts upstream of or within, IMP PMID:16640601
- OST1: acts upstream of or within, IMP PMID:12047634; IMP PMID:12514244; IMP PMID:15064385; IDA PMID:15292193; 1 more | involved in, IMP PMID:30361234; IEA
- AT1G80510: involved in, IEP PMID:35377091
- AT3G09030: involved in, IDA PMID:39194499
- AT5G28520: acts upstream of or within, IEP PMID:23603955
- SNRK2.3: acts upstream of or within, IDA PMID:15292193; IDA PMID:17307925 | involved in, IEA
- TCP14: acts upstream of or within, IMP PMID:17953649
- HB-7: acts upstream of or within, IEP PMID:8771791 | involved in, IEA
- AT5G04760: acts upstream of or within, IEP PMID:30014159
- AT3G45880: acts upstream of or within, IMP PMID:30859592 | involved in, IMP PMID:30983495
- ETR1: acts upstream of or within, IMP PMID:15773852
- AT1G60200: involved in, IEP PMID:26404089; IMP PMID:26404089
- PIMT1: acts upstream of or within, IEP PMID:19011119
- NAC6: involved in, IEP PMID:16359384
- AT3G17410: involved in, IEP PMID:35388459
- ANNAT4: acts upstream of or within, IMP PMID:15161963
- ROC4: acts upstream of or within, IEP PMID:18768909
- LrgB: acts upstream of or within, IMP PMID:29097201
- AT1G70950 (TPX2 (targeting protein for Xklp2) protein family): involved in, IDA PMID:33846350; IBA
- LOX1: acts upstream of or within, IEP PMID:7506426 | involved in, IEP PMID:7506426
- iqd21: involved in, IMP PMID:18088305
- CRK36: acts upstream of or within, IMP PMID:22225700 | involved in, IEA
- AT2G22370: involved in, IMP PMID:24451981
- AT5G52050: involved in, IEP PMID:24851876
- ABCG25 (ATP-binding cassette family G25): acts upstream of or within, IMP PMID:20133881 | involved in, IEP PMID:20133881
- RPN10: acts upstream of or within, IMP PMID:12671091
- NAC083: acts upstream of or within, IEP PMID:21673078
- ABI1: acts upstream of or within, IMP PMID:8492808 | involved in, IEP PMID:25680457
- HSD1: acts upstream of or within, IMP PMID:17616511
- XERO1: involved in, IBA; IEA
- AGG3: acts upstream of or within, IMP PMID:21575088 | involved in, IBA
- HDA6: acts upstream of or within, IMP PMID:20519338
- CRU3: acts upstream of or within, IEP PMID:18768909
- BT2: involved in, IEP PMID:15316289; IEP PMID:19525324
- AATP1: involved in, IEP PMID:21359673
- RAB18: acts upstream of or within, IEP PMID:1463831 | involved in, IBA; IEA
- PTR3: acts upstream of or within, IEP PMID:17143616
- MYB60: acts upstream of or within, IMP PMID:16005291 | involved in, IEP PMID:16005291; IEP PMID:21637967; IEA
- AtS40-3: acts upstream of or within, IEP PMID:20238146
- CuAO1: involved in, IEP PMID:21471330; IEP PMID:23915037; IEP PMID:31862580; IEA
- NDL2: acts upstream of or within, IDA PMID:31554237
- PTI1-4 (Protein kinase superfamily protein): involved in, IEP PMID:35388459
- HAB2: acts upstream of or within, IMP PMID:41566959
- BSK5: involved in, IMP PMID:22982312
- AT2G42490: involved in, IEP PMID:23915037
- AT1G31760: involved in, IEP PMID:38069246
- ADC2: acts upstream of or within, IEP PMID:12428010
- RGL2: acts upstream of or within, IEP PMID:18941053
- NPX1: acts upstream of or within, IEP PMID:19759343
- BGLU18: involved in, IEP PMID:16990135
- HVA22A: acts upstream of or within, IEP PMID:12081371
- GTG1: acts upstream of or within, IGI with GTG2 PMID:19135895
- AT4G16830: involved in, IEP PMID:25783413
- SVB: involved in, IEP PMID:34202673
- YY1: involved in, IEP PMID:26961720
- STZ: acts upstream of or within, IEP PMID:15333755
- SCE1: acts upstream of or within, IMP PMID:12782728
- AIB: acts upstream of or within, IMP PMID:17828375
- CRK29: acts upstream of or within, IEP PMID:16258012 | involved in, IEA
- ALDH3H1: acts upstream of or within, IEP PMID:15830124 | involved in, IEA
- AT1G22470: involved in, IEP PMID:33281837
- ABO1 (IKI3 family protein): involved in, IMP PMID:19500300
- LHCB3: involved in, IMP PMID:22143917
- BLH1: acts upstream of or within, IEP PMID:12432076
- KIN1: acts upstream of or within, IEP PMID:7647294
- ERD7: involved in, IEP PMID:18202002
- AT3G22060: acts upstream of or within, IEP PMID:16258012
- AT3G63210: acts upstream of or within, IMP PMID:15159630 | involved in, IEP PMID:26442059
- TGG2: involved in, IMP PMID:19433491
- HB-12: acts upstream of or within, IMP PMID:15604708; IEP PMID:9617808 | involved in, IEA
- SPHK2: acts upstream of or within, IMP PMID:22275366

Genes annotated directly: involved in, IEA (19):
ALDH3F1, At1g31672, AT2G41451, AT3G46750, AT3G57200, AT4G12290, AT4G25580, AT4G38410, CRK26, CRK27, CRK28, CRK37, CRK38, CRK39, CRK40, CRK41, GTE8, MYB100, MYB22

Genes annotated directly: involved in, IBA (9):
- AFP1 (ABI five binding protein)
- AFP3 (ABI five binding protein 3)
- ARL2 (ARG1-like 2)
- AT2G18010 (SAUR-like auxin-responsive protein family)
- AT3G51200 (SAUR-like auxin-responsive protein family)
- AT4G34760 (SAUR-like auxin-responsive protein family)
- AT4G39130 (Dehydrin family protein)
- AT5G66260 (SAUR-like auxin-responsive protein family)
- RHC2A (RING-H2 finger C2A)

Shown not to apply (6):
- FBH3 : involved in, IEP PMID:24261563
- ATS1: involved in, NAS PMID:10380802; IEP PMID:11197322
- DR4 (drought-repressed 4): involved in, IEP PMID:7823904
- AT3G22490 (Seed maturation protein): involved in, IEP PMID:10412913
- DI19 (drought-induced 19): involved in, IEP PMID:7823904
- AT3G45880 : involved in, IEP PMID:30859592

Further genes annotated to more specific terms (114):
ABCG30, ABCG31, ABF1, ABI4, ABO3, ARAC1, ARF10, AT1G02813, AT1G02816, AT1G03890, AT1G07160, AT1G18390, AT1G18720, AT1G61660, AT1G67820, AT2G05050, AT2G23070, AT2G28625, AT2G30020, AT2G34340, AT2G43140, AT2G44340, AT3G08870, AT3G11100, AT3G27140,
AT3G60090, AT4G02360, AT4G02370, AT4G08260, AT4G13630, AT5G13200, AT5G13610, AT5G19680, AT5G58787, ATARCA, ATX1, BBD1, BZO2H3, CBL1, CBP20, CDPK1, CDPK6, CDPK9, CIPK15, CPK30, CPK32, CPK6, CPL1, CRK3, EEL,
eIF6A, FCLY, GCR1, GP ALPHA 1, GPX3, HAT9, HB6, HK3, HOS3-1, ICE1, KIN10, LEC1, LECRKA4.2, LECRKA4.3, LHCB2.1, LHCB2.2, LHCB2.3, MAPKKK16, MED32, MKK5, MLP423, MPK3, MPK9, NF-YA5, NF-YB6,
NF-YC3, NF-YC4, NF-YC9, NRP1, ORS1, PERK4, PP2C5, PUB8, PUB9, PYL1, PYL10, PYL11, PYL12, PYL13, PYL2, PYL3, PYL4, PYL5, PYL6, PYL7, PYR1, RACK1B_AT, RACK1C_AT, RBOH F, RCAR1,
RCN1, RECQ4A, RK1, RLP41, ROP10, SAG29, SAL1, SFR6, SIP4, SOS5, SWP, TOPP5, UBA2A, UGT74E2
